Organism: Homo sapiens
Source: miEAA, miRTarBase mature

microRNAs (11):
- hsa-miR-6849-3p
- hsa-miR-186-3p
- hsa-miR-6504-3p
- hsa-miR-520h
- hsa-miR-150-5p
- hsa-miR-4438
- hsa-miR-7151-3p
- hsa-miR-6872-3p
- hsa-miR-520g-3p
- hsa-miR-6807-5p
- hsa-miR-5186

microRNA set: SIGLEC11
